Mucolipidosis type IV ORPHA:578
Homo sapiens, Enrichr library Orphanet Augmented 2021

Set type: genes associated with a disease
Resource: http://www.orphadata.org/

Genes (101):
ABCD1, ABTB1, AMDHD2, AP5B1, AP5Z1, APBA3, ARAP1, ARSA, ASCC2, ATG2A, ATOSB, ATP6AP1, ATP6V0B, ATP6V0C, ATP6V0D1, BRI3, CAMTA2, CARD19, CARD9, CCDC159, CLCN7, CLN3, CORO7, CRTC2, CSNK1D,
CTSA, ELL, GAA, GALNS, GBA1, GGA1, GNPTG, GRN, HLX, IKBKG, INPP5K, LILRB3, LMF2, LRCH4, MAN2B1, MAP1S, MAP2K3, MAP3K11, MCOLN1, MED15, MED25, MFSD12, MGAT1, MGRN1, MRTFA,
NAA60, NADK, NAGK, NAGPA, NAPA, NINJ1, NR1H2, OSCAR, PILRA, PLEKHM1, PLEKHM2, PLEKHO2, PNPLA2, PNPLA6, PRR14, RAB24, RHOG, RIPOR1, RNASEK, RNH1, RNPEPL1, SCO2, SELENOO, SGSH, SHKBP1,
SIPA1, SLC49A3, SLC8B1, SPNS1, STARD3, STX4, TANGO2, TBC1D17, TCIRG1, TEPSIN, TFE3, TICAM1, TMEM175, TMUB2, TOM1, TPP1, TSC22D4, TYK2, UBXN6, VPS9D1, WBP2, WDR45, WDR81, YJU2B, ZC3H3,
ZYX
